microRNA set: cellular response to arsenite(3-) (GO:1903841)
Species: Homo sapiens
Database: miEAA, GO Annotations indirect mature

microRNAs (74):
- hsa-let-7b-5p
- hsa-miR-132-3p
- hsa-miR-181c-5p
- hsa-miR-4646-3p
- hsa-miR-320a-3p
- hsa-miR-181b-5p
- hsa-miR-1245b-3p
- hsa-miR-6857-5p
- hsa-miR-19a-3p
- hsa-miR-1269a
- hsa-miR-3145-3p
- hsa-miR-193b-3p
- hsa-miR-320c
- hsa-miR-101-3p
- hsa-miR-599
- hsa-miR-3912-5p
- hsa-miR-199b-5p
- hsa-miR-30a-5p
- hsa-miR-1825
- hsa-miR-148b-3p
- hsa-miR-301a-3p
- hsa-miR-1296-3p
- hsa-miR-4711-5p
- hsa-let-7e-5p
- hsa-miR-124-3p
- hsa-miR-4740-5p
- hsa-miR-1288-3p
- hsa-miR-18a-3p
- hsa-miR-19b-3p
- hsa-miR-9-3p
- hsa-miR-142-5p
- hsa-miR-4704-5p
- hsa-miR-148a-3p
- hsa-miR-6744-3p
- hsa-miR-26b-5p
- hsa-miR-3161
- hsa-miR-181d-5p
- hsa-miR-8081
- hsa-miR-4515
- hsa-miR-5590-3p
- hsa-miR-194-3p
- hsa-miR-3666
- hsa-miR-26a-5p
- hsa-miR-4474-3p
- hsa-miR-455-3p
- hsa-miR-181a-5p
- hsa-miR-130b-3p
- hsa-miR-548at-5p
- hsa-miR-4295
- hsa-miR-4682
- hsa-miR-340-5p
- hsa-miR-6878-3p
- hsa-miR-320d
- hsa-miR-4757-5p
- hsa-miR-16-5p
- hsa-miR-320b
- hsa-miR-4789-5p
- hsa-miR-4642
- hsa-miR-1269b
- hsa-miR-4450
- hsa-miR-491-5p
- hsa-miR-335-5p
- hsa-miR-454-3p
- hsa-miR-4699-3p
- hsa-miR-4731-3p
- hsa-miR-130a-3p
- hsa-miR-152-3p
- hsa-miR-2355-3p
- hsa-miR-6857-3p
- hsa-miR-212-3p
- hsa-miR-4429
- hsa-miR-199a-5p
- hsa-miR-4801
- hsa-miR-301b-3p
